Organism: Homo sapiens
Source: Enrichr library HMDB Metabolites
Set type: enzymes and proteins linked to a metabolite
Resource: http://www.hmdb.ca/downloads

Genes (23):
CYP2A6 CYP4B1 CYP4Z1 CYP3A43 CYP3A7 CYP2A13 CYP2B6 CYP1A2 CYP1A1 CYP3A4 CYP2C9 CYP4X1 CYP2S1 CYP2C8 CYP2D6 CYP1B1 CYP2A7 CYP3A5 CYP2E1 CYP19A1 CYP2C19 CYP2F1 CYP2J2

Gene set: (5Z,8Z,12E)-11,14,15-Trihydroxyeicosa-5,8,12-trienoic acid (HMDB04694)
